# ATP-dependent H3-H4 histone complex chaperone activity

Organism: Gallus gallus
Source: Gene Ontology annotations
Aspect: molecular function
Evidence codes: IEA electronic annotation

A histone chaperone that carries a H3-H4 histone complex, driven by ATP hydrolysis.

Genes annotated directly (1):
- A0A8V0XAB0: enables, IEA

Identifier: GO:0140665
Synonyms: H3-H4 dimer loading activity; histone H3-H4 dimer loading activity
Parent terms: is a H3-H4 histone complex chaperone activity; is a ATP-dependent histone chaperone activity
